Organism: Candida albicans SC5314
Source: Gene Ontology annotations
Aspect: biological process
Evidence codes: IBA biological aspect of ancestor

Genes annotated directly (3):
- CAALFM_C204790CA (mitochondrial 37S ribosomal protein bS1m): involved in, IBA
- IFM1 (translation initiation factor 2): involved in, IBA
- MRP21: involved in, IBA

GO term: mitochondrial translational initiation
The process preceding formation of the peptide bond between the first two amino acids of a protein in a mitochondrion. This includes the formation of a complex of the ribosome, mRNA, and an initiation complex that contains the first aminoacyl-tRNA.
Identifier: GO:0070124
Synonyms: mitochondrial translation initiation
Parent terms: is a translational initiation; part of mitochondrial translation
